# PLXDC2

Organism: Homo sapiens
Source: miEAA, NPInter mature

microRNAs (28):
hsa-miR-323b-3p, hsa-miR-646, hsa-miR-377-3p, hsa-miR-200c-3p, hsa-miR-511-5p, hsa-miR-3155a, hsa-miR-548m, hsa-miR-202-3p, hsa-miR-548p, hsa-miR-342-3p, hsa-miR-302a-3p, hsa-miR-630, hsa-miR-1262, hsa-miR-198, hsa-miR-3170, hsa-miR-599, hsa-miR-548v, hsa-miR-1253, hsa-miR-3185, hsa-miR-147a, hsa-miR-550a-3p, hsa-miR-504-5p, hsa-miR-1258, hsa-miR-1293, hsa-miR-331-3p,
hsa-miR-876-3p, hsa-miR-466, hsa-miR-4269
